Organism: Homo sapiens
Source: Harmonizome
Proteins participating in complexes by manual literature curation

PARVB-ARHGEF6 complex: ARHGEF6, PARVB
CRKII-C3G complex: CRK, RAPGEF1
Ryk-Wnt3a complex: RYK, WNT3A
Kir6.2-Sur1 complex: KCNJ11
tBID-BAK1 complex: BAK1, BID
DNAJB2-HSPA8-PSMA3 complex: DNAJB2, HSPA8, PSMA3
MPP4-MPP5-CRB1 complex: CRB1, MPP4, PALS1
Multiprotein complex (mRNA turnover): CSDE1, HNRNPD, PABPC1, PAIP1, SYNCRIP
SORT1-NGFR complex: NGFR, SORT1
CS-MAP3K7IP1-MAP3K7IP2 complex: CS, TAB1, TAB2
TIMM17-TIMM23 complex: TIMM17A
LIFR-LIF-gp130 complex: IL6ST, LIF, LIFR
Ryk-Dvl1 complex: DVL1, RYK
ARD1-NATH complex: NAA15, TRIM23
MICB-KLRK1-HCST complex: HCST, KLRK1, MICB
LATS1-HTRA2-BIRC4 complex: HTRA2, LATS1, XIAP
VAM1-VELI1 complex: LIN7A, PALS2
TSC1-TSC2 complex: TSC1, TSC2
  A protein complex consisting of at least tumerin and hamartin; its formation may regulate hamartin homomultimer formation. The complex acts as a GTPase activating protein (GAP) for the small GTPase (Rheb), and inhibits the TOR signaling pathway. (Gene Ontology, GO_0033596)
PA28gamma complex: PSME3
AP3D1-AP3S1 complex: AP3D1, AP3S1
BMP4-BGN complex: BGN, BMP4
CCNC-CDK3 complex: CCNC, CDK3
CAK-ERCC2 complex: CCNH, CDK7, ERCC2, MNAT1
  A protein complex formed by the association of the cyclin-dependent protein kinase activating kinase (CAK) holoenzyme complex with ERCC2. (Gene Ontology, GO_0070516)
SERPINA1-ELA2 complex: ELANE, SERPINA1
MCL1-BAK1 complex: BAK1, MCL1
ERdj3-BiP complex: DNAJB11, HSPA5
SCAMP1-SCAMP2 complex: SCAMP1, SCAMP2
PGRMC1-SCAP complex: PGRMC1, SCAP
2AR-mGluR2 complex: ADRA2A, GRIA2
P-TEFb.1 complex: CCNT1, CDK9

Collection: CORUM Protein Complexes
